Cell type: Dendritic cell, Colorectum, Colorectal cancer
Species: Homo sapiens
Database: CellMarker 2.0
Cell Ontology: CL:0000451
Papers: Colorectal Cancer Stem Cell States Uncovered by Simultaneous Single-Cell Analysis of Transcriptome and Telomeres. Advanced science (Weinheim, Baden-Wurttemberg, Germany) 2021 (PMID 33898197)
Tissue: Colorectum
Condition: Colorectal cancer

Marker genes (2):
- CSF1R (colony stimulating factor 1 receptor): experiment (PMID 33898197)
- C1QA (complement C1q A chain): experiment (PMID 33898197)
